LRPAP1
Homo sapiens, Enrichr library BioPlex 2017

Set type: proteins that physically interact with the named protein or belong to its complex
Resource: http://bioplex.hms.harvard.edu/

Genes (10):
LCOR LDLR LRP1 LRP1B LRP2 LRP4 LRP8 ROCK2 SORL1 VLDLR
